LINC00324 (Homo sapiens): relations recorded in curated interaction databases

LINC00324 interacts with TRIM25 (BioGRID) [PMID 29117863].